Organism: Homo sapiens
Source: Enrichr library Rummagene kinases
Set type: gene sets mined from supplementary tables of open-access papers
Resource: https://rummagene.com/

Genes (35):
B3GALT4, BATF2, CCL2, CH25H, CLDN11, CXCL10, CXCL11, CYP2E1, DMPK, EML6, GBP5, GPR17, H1-2, H2BC5, HOXB5, IGFL2, IGFL3, IGFL4, ITGAM, MARCHF10, MISP, MUC20, MYLIP, MYMX, PIM1,
PROZ, PRR19, RASL11A, RSAD2, SCG5, TCHH, TMEM119, TULP2, ZDHHC11, ZDHHC11B

Gene list: PMC10185704-mmc3.xlsx-DMPK gapmer-Symbol DMPK
Study: PMC10185704
